Gene list: CACNG5 IDG ionchannel ARCHS4 coexpression
Species: Homo sapiens
Database: Enrichr library ARCHS4 IDG Coexp
Set type: genes whose expression correlates most with the named gene across public RNA-seq samples
Resource: http://amp.pharm.mssm.edu/archs4

Genes (299):
AANAT, ABI2, AC004754.3, AC007559.1, ACTL6B, ADAMTS9, ADCK1, ADGRB2, AJAP1, AMPH, ANKRD46, AP3B2, APBA2, ARHGAP33, ATAT1, ATXN10, B3GAT1, B4GALNT1, BAIAP3, BCL9, BEX4, BLCAP, BRD7P4, BTBD10, CALY,
CARMIL3, CCNT2, CD79B, CDH2, CDH23, CDH24, CELF3, CELSR2, CELSR3, CEP170, CETP, CFAP418, CFAP58, CGGBP1, CH17-13I23.3, CHD5, CHD7, CHORDC1, CHST8, CLCN6, CLIP3, CNN3, CNTFR, CRMP1, CROCC,
CSDC2, CSMD2, CTNNA2, CXADR, CYP2D8P, DBN1, DCC, DCHS1, DISP3, DLG5, DNER, DNM3, DNTT, DOT1L, DPYSL5, DRAXIN, DTD1, DVL3, ECEL1, ENO2, EPHB2, EPO, ETV1, FAM131B, FAM241B,
FAM25BP, FAM25G, FAM27E2, FAM27E3, FEZ1, FNBP1L, FOXN4, FXYD6, GABRA2, GABRB1, GAD1, GALNT17, GDI1, GET1, GGT3P, GHC-210E9.2, GLB1L2, GLYATL1P2, GNG2, GPHN, GPM6B, GPRIN1, GRIA1, GRID2IP, GSTA4,
HERC2P2, HLA-V, HNRNPA1P18, HNRNPCP7, HSDL1, IGFBPL1, IGKV1D-8, IGSF21, IGSF9B, INA, JPT1, KCNJ10, KCTD13, KCTD7, KIF1A, KIF1B, KIRREL3, KLC1, KLHL25, KRTAP5-1, L3MBTL1, LIG4, LILRA2, LL0XNC01-116E7.4, LMO7DN,
LRFN5, LRRC37A4P, LRRC55, LUZP2, LY6H, MAGED2, MAGED4, MAGED4B, MAP2, MAST1, MAST2, MATCAP1, MCU, MDGA1, MMP16, MROH7, MRPL40P1, MTCL1, MTCL2, MTND4P6, MXD1, MYO15A, NAB1, NAP1L3, NAV2,
NCAN, NDN, NDRG3, NFASC, NGRN, NHLH1, NKAIN3, NOP56P2, NOVA1, NRCAM, NREP, NRXN3, NXPH4, NYAP2, OTOF, PARM1, PCDH15, PCDHB10, PCDHB2, PCDHGB4, PCDHGB6, PCDHGB7, PCDHGC4, PCSK1N, PDGFD,
PDGFRA, PEG10, PGK1, PKIA, PLEKHA6, PLEKHG4B, PLPPR5, PNMA1, PODXL2, POLHP1, PPP1R17, PRDM8, PRR36, PRRT2, PTCHD3, PTP4A2P1, PTPRS, PXYLP1, RAG2, RALGPS1, RASGEF1C, REEP2, RERGL, RGMA, RGMB,
RGS17P1, RGS7BP, RHBDL3, RP1-172N19.1, RP11-12J10.3, RP11-134E15.1, RP11-15K19.2, RP11-208G20.2, RP11-374M1.9, RP11-447H19.3, RP11-460N20.4, RP11-50D9.4, RP11-536C10.3, RP11-667M19.9, RP11-974F13.1, RP3-525L6.2, RP4-791K14.2, RPL18P10, RPL35AP26, RTN1, RTN3, RUFY3, SALL1, SARAF, SCARB2,
SCHIP1, SCN3A, SDCBPP3, SDK1, SEMA5B, SESN1, SETBP1, SETP2, SH3GL1P3, SIMC1, SIX4, SLC12A2, SLITRK2, SLITRK3, SNAPC3, SNCAIP, SNX18P8, SNX18P9, SNX4, SPATA46, SPDYE17, SPIC, SPMIP2, SSPN, ST6GALNAC5,
ST8SIA2, STARD4, STARD9, STMN4, STRCP1, SYT11, TBCK, TERF2IP, TMEM108, TMEM178A, TMEM35A, TMEM59L, TMEM94, TOP2B, TP53INP1, TP73, TRIM3, TRIM36, TRO, TSC22D1, TSPAN11, TSPAN3, TTBK1, TUBA1A, TUBB2A,
TUBB2B, TUBB2BP1, TUBB3, UBE2J1, UCHL1, VAT1L, VN1R108P, VTI1BP1, WDR48, WDR64, WSB1, WSCD1, XKR7, YLPM1, YWHAQ, ZAN, ZDHHC17, ZDHHC22, ZIC4, ZNF25, ZNF300P1, ZNF532, ZNF585B, ZNF608
